Organism: Homo sapiens
Source: Harmonizome dataset WikiPathways Pathways 2014
Set type: pathway

Genes (87):
ABL1, ANLN, BARD1, CCDC6, CCNA2, CCNB1, CCNB2, CCND1, CCND3, CCNE1, CCNE2, CDC25A, CDC25B, CDC45, CDC7, CDK1, CDK2, CDK4, CDK6, CDKN1A, CDKN1B, CDT1, CHEK1, DCK, DHFR,
DNMT1, E2F1, E2F2, E2F3, FAF1, FANCG, H2AZ1, HDAC1, HLTF, HMGB1, HMGB2, KIF4A, MAPK13, MCM3, MCM4, MCM6, MCM7, MDM2, MSH6, MYC, NPAT, ORC1, PCNA, PLK4, POLA1,
POLD3, POLE, POLE2, PRIM1, PRKDC, PRMT2, RABIF, RAF1, RB1, RBBP4, RBBP7, RBP1, RFC3, RFC4, RFC5, RPA1, RPA2, RPA3, RRM1, RRM2, SAP30, SIN3A, SKP2, SMARCA2, SMC1A,
SMC2, SMC3, STMN1, SUV39H1, TFDP1, TFDP2, TOP2A, TP53, TTK, TYMS, WEE1, ZNF655

Set: RB in Cancer(Homo sapiens)
